Organism: Mus musculus
Source: Gene Ontology annotations
Aspect: biological process
Evidence codes: ISO sequence orthology

Genes annotated directly (1):
- Vcam1 (vascular cell adhesion molecule 1): involved in, ISO

GO term: cardiac neuron differentiation
The process in which a relatively unspecialized cell acquires specialized features of a neuron of the heart.
Identifier: GO:0060945
Synonyms: heart neuron differentiation
Parent terms: is a cardiocyte differentiation; is a peripheral nervous system neuron differentiation; part of autonomic nervous system development
